Organism: Caenorhabditis elegans
Source: WormEnrichr library Coexpression Predicted GO Biological Process 2018
Set type: genes predicted for the term from their co-expression with genes already linked to it

Genes (48):
air-1 aph-1 atx-3 bath-42 C34D4.4 C56A3.8 ccnk-1 ced-4 cfap-20 cic-1 cpna-3 cyb-2.2 daf-18 dvc-1 fem-3 fsn-1 gfl-1 gld-3 hop-1 lag-1 meg-1 meg-2 mex-5 mex-6 mvb-12
noca-1 ntp-1 nyn-2 pie-1 pos-1 puf-6 rad-51 rpt-1 spe-5 spn-4 sqv-7 srdf-3 ssup-72 swd-2.2 swt-4 taf-11.3 tbp-1 tdpt-1 unc-69 usp-46 zipt-11 ztf-8 zyg-11

Gene list: establishment of protein localization to membrane (GO:0090150)
